dendrite cytoplasm
Homo sapiens, Harmonizome dataset GO Cellular Component Annotations 2025

All of the contents of a dendrite, excluding the surrounding plasma membrane. (Gene Ontology, GO_0032839)

Link: http://amigo.geneontology.org/amigo/term/GO:0032839
Set type: cellular component
Association: gene-cellular component associations from curated gene annotations
Measurement: association by literature curation

Genes (9):
CDKL5, GRIK3, HIP1R, LLGL1, LRRK2, METAP2, SOD1, UHMK1, ZC3H14
